microRNA set: positive regulation of natural killer cell mediated immunity
Species: Mus musculus
Database: miEAA, miRPathDB GO Biological process mature

microRNAs (6):
mmu-miR-148b-3p, mmu-miR-1960, mmu-miR-148a-3p, mmu-miR-378a-3p, mmu-miR-509-5p, mmu-miR-152-3p
